Phenotype: normal spatio-temporal regulation of replication fork localization
Species: Schizosaccharomyces pombe
Database: PomBase single-locus phenotype annotations
Description: A cellular process phenotype observed in the vegetative growth phase of the life cycle in which the spatio-temporal pattern of localization of replication forks into nuclear foci is normal (i.e. indistinguishable from wild type). Normally, replication forks appear organized into foci outside the nucleolus in early S phase. As S phase progresses, the number of foci first increases, then decreases, and the remaining foci concentrate within the nucleolus or at the nucleolar periphery. The last replication foci remaining at the end of S phase are one or two large spots at the nucleolar border.
Identifier: FYPO:0005166
Synonyms: normal spatio-temporal regulation of replication fork localisation; normal spatio-temporal regulation of replication fork localization during vegetative growth
Parent terms: is a normal cellular process during vegetative growth

Genes whose perturbation gives this phenotype (1):
- chk1 (protein kinase Chk1): chk1delta (deletion, microscopy) PMID:17304223
